# Plat

Organism: Mus musculus
Source: miEAA, miRTarBase mature

microRNAs (2):
mmu-miR-340-5p mmu-miR-9-5p
